Organism: Gallus gallus
Source: Gene Ontology annotations
Aspect: molecular function
Evidence codes: IEA electronic annotation; ISS sequence or structural similarity

Genes annotated directly (4):
- DGAT2: enables, IEA
- LPGAT1 (lysophosphatidylglycerol acyltransferase 1): enables, IEA
- MOGAT1: enables, IEA
- TMEM68 (transmembrane protein 68): enables, IEA; ISS

GO term: 2-acylglycerol O-acyltransferase activity
Catalysis of the reaction: acyl-CoA + 2-acylglycerol = CoA + diacylglycerol.
Identifier: GO:0003846
Parent terms: is a acylglycerol O-acyltransferase activity
